PMC9538974-JCB 202111137 TableS3.xlsx-AD16 EX527 Up Genes GO BP-Unnamed 143
Homo sapiens, Enrichr library Rummagene signatures

Study: PMC9538974
Set type: gene sets mined from supplementary tables of open-access papers
Resource: https://rummagene.com/

Labelled up (15):
ALOX15B ARHGAP26 ARVCF CADPS2 GOLGA4 IGF2R ORAI2 PLEKHM1 RBPMS SACK1G SNX9 SORT1 TBC1D8 TRIM8 TXNDC5
